Kinase: TLK2 (tousled like kinase 2)
Organism: Homo sapiens
Source: KEA3, prePPI library
Content: binding partners predicted by PrePPI

Interacting proteins (593):
AAK1, ABI1, ABL1, ABL2, ACD, ACTL6A, ACTR3, AEBP2, AKT1, AKT3, ALK, ANKFY1, ANKRD10, ANKRD13C, ANKRD17, ANKRD28, ANKRD49, APC, ARAF, ARHGEF2, ARID1A, ARID2, ARID4A, ARID4B, ARRB1,
ASB7, ASF1A, ASF1B, ASH1L, ATM, ATR, ATXN3, ATXN7, AURKA, AURKB, AURKC, BARD1, BAZ1A, BAZ1B, BAZ2A, BCCIP, BCL3, BCOR, BCORL1, BCR, BMPR1A, BMPR1B, BMPR2, BMX, BRAF,
BRCA1, BRCA2, BRD4, BRSK1, BTRC, BUB1, CAB39, CAMK1, CAMK1D, CAMK2A, CAMK2D, CAMK2G, CAMKK1, CAMKK2, CAND1, CAPRIN1, CASK, CBX1, CBX4, CBX5, CCNA2, CCNB1, CCND1, CCND3, CCNF,
CCNG1, CCNK, CD28, CDC23, CDC37, CDC42BPA, CDC73, CDK1, CDK11A, CDK11B, CDK12, CDK13, CDK14, CDK17, CDK2, CDK4, CDK5R1, CDK7, CDK8, CDK9, CDKL2, CDYL, CEP63, CHAF1A, CHAF1B,
CHD1, CHD2, CHD3, CHD4, CHD6, CHD7, CHD8, CHD9, CHEK1, CHEK2, CHUK, CILK1, CLASP1, CLASP2, CLK1, CLK3, CLK4, COPB1, CREB1, CREBBP, CRK, CRKL, CSK, CSNK1A1, CSNK1D,
CSNK1E, CSNK2A1, CSNK2A2, CSNK2A3, CTCF, CTNNB1, CTR9, CUL1, CUL3, CUL4A, CUL4B, CYLD, DAPK1, DAPK3, DCLK1, DCLK2, DDX3X, DGKZ, DHX9, DNMT1, DNMT3B, DSTYK, DTL, DYNLL1, DYRK1A,
DYRK1B, DYRK2, EFCAB7, EGFR, EHMT1, EHMT2, EID3, EIF2AK2, ELAVL1, EMSY, EP300, EP400, EPC1, EPC2, EPHB2, ERBB3, ERCC1, ERCC4, ESPN, ESYT2, EZH2, EZR, FBXW11, FEM1C, FEZ1,
FEZ2, FGFR1, FGFR2, FOXP3, FRS2, FYN, GABPB1, GARRE1, GNB1, GRB2, GRK2, GRK4, GRK5, GSK3A, GSK3B, GUCY2F, H1-0, H1-10, H1-2, H1-3, H1-4, H1-5, H1-6, H2AX, H2BC21,
H3-3A, HACE1, HDAC1, HDAC2, HDAC4, HDAC8, HIPK1, HIPK2, HIPK3, HIPK4, HIRA, HMGB1, HMGB2, HNRNPA2B1, HNRNPH1, HP1BP3, HSP90AA1, HSP90AB1, HSPA4, HSPA8, HUWE1, IBTK, IGF1R, IKBKB, IKBKE,
IL6ST, ILK, INO80, INSR, INSRR, IRAK1, IRF4, IRF7, IRS1, IRS2, ITK, JAK1, JAK2, JAK3, JARID2, JMJD1C, JMY, KALRN, KAT5, KAT6A, KAT6B, KAT7, KDM1A, KDM2A, KDM3A,
KDM4B, KDM5A, KDM5B, KIDINS220, KMT2A, KMT2B, KMT2C, KMT2E, KMT5A, KMT5B, L3MBTL3, LATS1, LEO1, LHX6, LIG4, LIMK1, LIMK2, LMTK2, LYN, MACF1, MADD, MAK, MAP2K1, MAP2K3, MAP2K4,
MAP2K5, MAP2K6, MAP2K7, MAP3K1, MAP3K11, MAP3K12, MAP3K14, MAP3K2, MAP3K20, MAP3K3, MAP3K4, MAP3K5, MAP3K7, MAP3K8, MAP4, MAP4K1, MAP4K2, MAP4K3, MAP4K4, MAP4K5, MAPK1, MAPK12, MAPK14, MAPK3, MAPK6,
MAPK7, MAPK8, MAPK9, MAPKAPK2, MAPKAPK5, MAPRE1, MARK1, MARK2, MARK3, MAST2, MAST3, MAST4, MASTL, MATK, MBP, MBTD1, MCM2, MCM7, MDM2, MELK, MEN1, MKNK1, MMS19, MNAT1, MPHOSPH8,
MRE11, MSH6, MSL1, MTA2, MTOR, MYC, MYCBP2, MYSM1, NAP1L1, NAP1L4, NASP, NBN, NCK1, NCK2, NCOA6, NCOR1, NEK1, NEK10, NEK11, NEK2, NEK3, NEK4, NEK6, NEK7, NEK8,
NEK9, NFKB1, NIPBL, NLK, NONO, NPM1, NR3C1, NSD1, NSD2, NTRK1, OXSR1, PAF1, PAK1, PAK2, PAK3, PAN2, PARP1, PAXIP1, PCNA, PDGFRA, PDPK1, PDPK2P, PHF21A, PHF8, PHIP,
PHKG1, PHKG2, PHLDA3, PIF1, PIK3CA, PIK3R1, PIK3R4, PKMYT1, PKN1, PKN2, PKN3, PLK1, PLK4, PLK5, PLS3, PML, POT1, POU5F1, PPARGC1A, PPFIA1, PPP1R12A, PPP2R5C, PRKAA1, PRKAB1, PRKACA,
PRKACB, PRKAR2A, PRKCA, PRKCB, PRKCD, PRKCE, PRKCG, PRKCH, PRKCI, PRKCQ, PRKCZ, PRKD1, PRKD3, PRKDC, PRKG2, PRP4K, PRPF40A, PSEN1, PSKH1, PSKH2, PSMD1, PSMD10, PTK2, PTPN11, RAD21,
RAD23B, RAD50, RAF1, RASA1, RB1, RBBP4, RBBP5, RBBP7, RBL1, RBL2, RBM14, RBM39, RCOR1, RECQL4, RERE, RET, REV1, RFC1, RFPL3, RHOA, RICTOR, RIF1, RIPK1, RIPK2, RNF4,
ROCK1, ROCK2, ROR2, RPA1, RPS6KA1, RPS6KA3, RPS6KA4, RPS6KA5, RPS6KA6, RPS6KB1, RPS6KB2, RSF1, RTF1, RYK, SAFB, SAP130, SCYL2, SET, SETD2, SETDB1, SETX, SFN, SFPQ, SGK2, SGK3,
SHC1, SHPRH, SIK2, SIK3, SIN3A, SIRT1, SLC25A24, SLK, SMAD3, SMARCA2, SMARCA4, SMARCA5, SMARCAD1, SMARCB1, SMARCC1, SMARCC2, SMARCD1, SMARCE1, SMC1A, SMC3, SMC5, SNCA, SNRK, SNW1, SOX2,
SPAG9, SPOPL, SPTAN1, SPTBN1, SRC, SRPK1, SRPK2, STAT1, STAT3, STK11, STK24, STK25, STK26, STK3, STK35, STK38, STK38L, STK39, STK4, SUMO1, SUMO2, SUPT16H, SUPT6H, SUPT7L, SUZ12,
TAF1, TAF5, TAF5L, TAF7, TANC2, TAOK1, TAOK3, TASOR2, TBL1XR1, TCERG1, TEC, TERF1, TERF2, TERF2IP, TGFB1, TGFBR1, TINF2, TLK1, TLK2, TNK2, TNKS, TNKS2, TNNI3K, TOPBP1, TP53,
TP53BP1, TPR, TRAF2, TRAF6, TRIB3, TRIM28, TRIO, TRPM7, TRRAP, TSC1, TSSK2, TSSK4, TSSK6, TTK, UBE2B, UBE2D3, UBE2N, UBN1, UBR2, UBR5, ULK1, ULK2, USP1, USP10, USP7,
VCP, VRK1, WASL, WDR33, WDR82, WEE1, WNK1, XIAP, XPO1, XPO7, XRCC5, YES1, YWHAB, YWHAE, YWHAG, YWHAH, YWHAQ, YWHAZ
